# Beta Cell Pancreatic Islet Mouse

Organism: Mus musculus
Source: Enrichr library CellMarker 2024
Set type: marker genes of a cell type
Resource: http://bio-bigdata.hrbmu.edu.cn/CellMarker/

Genes (15):
Klrg1, Syt4, Mafb, Pard6a, Prlr, Ucn3, Nkx6-1, Glp1r, Zglp1, Gad1, Gck, Slc2a2, Gpx3, Pdx1, Tfrc
